# PMC7415163 F1

Organism: Homo sapiens
Source: Enrichr library PFOCR Pathways 2023
Set type: genes read from a pathway figure of a published paper
Resource: https://pfocr.wikipathways.org/

Genes (11):
C2, C1RB, C1S2, C1R, C1S1, C1RA, C5, MASP2, C3, TCN1, C1S

Study: PMC7415163
